Organism: Homo sapiens
Source: Harmonizome dataset GWASdb SNP-Disease Associations
Set type: disease
Association: gene-disease associations by manual GWAS curation
Measurement: genetic association by data aggregation from genome-wide association and other genetic association studies

Genes (8):
- ENTPD6 (ectonucleoside triphosphate diphosphohydrolase 6)
- CLEC16A (C-type lectin domain containing 16A)
- IL2 (interleukin 2)
- EPS15 (epidermal growth factor receptor pathway substrate 15)
- GLI3 (GLI family zinc finger 3)
- DNAH5 (dynein axonemal heavy chain 5)
- ABL2 (ABL proto-oncogene 2, non-receptor tyrosine kinase)
- TSLP (thymic stromal lymphopoietin)

Set: allergic rhinitis
A rhinitis that is an allergic inflammation and irritation of the nasal airways involving sneezing, runny nose, nasal congestion, itching and tearing of the eyes caused by exposure to an allergen such as pollen, dust, mold, animal dander and droppings of cockroaches or house dust mites. (Human Disease Ontology, DOID_4481)
Link: http://jjwanglab.org/gwasdb/gwasdb2/gwasdb2/go_trait/DOID:4481
